Organism: Drosophila melanogaster
Source: Gene Ontology annotations
Aspect: molecular function
Evidence codes: IBA biological aspect of ancestor; IEA electronic annotation; ISS sequence or structural similarity

Genes annotated directly (2):
- Ufsp1 (UFM1 specific peptidase 1): enables, ISS; IBA; IEA
- Ufsp2 (UFM1 specific peptidase 2): enables, ISS; IBA; IEA

GO term: deUFMylase activity
A thiol-dependent isopeptidase activity that cleaves UFM1 from a target protein to which it is conjugated.
Identifier: GO:0071567
Synonyms: UFM1 hydrolase activity
Parent terms: is a cysteine-type peptidase activity; is a ubiquitin-like protein peptidase activity
